# chemical compound accumulation: decreased (calcium ion)

Organism: Candida albicans SC5314
Source: Candida Genome Database phenotype annotations

Genes whose perturbation gives this phenotype (2):
- CCH1 (Cch1p): null, homozygous diploid, classical genetics, Addition of 100 mM CaCl2 and shift to pH 7.5, mutant shows reduced calcium uptake in response to alkaline stress PMID:33924126
- MID1 (Mid1p): null, homozygous diploid, classical genetics, Addition of 100 mM CaCl2 and shift to pH 7.5, mutant shows reduced calcium uptake in response to alkaline stress PMID:33924126

Parent terms: is a chemical compound accumulation: decreased
